Organism: Sus scrofa
Source: Gene Ontology annotations
Aspect: cellular component
Further genes annotated only to more specific terms: 475
Evidence codes: EXP inferred from experiment; IBA biological aspect of ancestor; IEA electronic annotation; ISS sequence or structural similarity

Genes annotated directly (9):
- TOMM70: is active in, IEA | located in, IEA
- ABCG2A (ATP binding cassette subfamily G member 2A): located in, IEA; ISS
- PGAM5: is active in, IEA
- TMEM14A (transmembrane protein 14A): is active in, IBA | located in, ISS; IEA
- SORD (sorbitol dehydrogenase): located in, IEA; ISS
- CLU (clusterin): located in, IEA; ISS
- SELENON (selenoprotein N): is active in, IEA
- TMCO1 (transmembrane and coiled-coil domains 1): located in, EXP PMID:19449125; IEA
- BID (BH3 interacting domain death agonist): located in, ISS; IEA

Genes annotated directly: located in, IEA (130):
- ATPSCKMT (ATP synthase c subunit lysine N-methyltransferase)
- SLC22A4 (solute carrier family 22 member 4)
- ALPL (alkaline phosphatase, biomineralization associated)
- HIGD2A (HIG1 hypoxia inducible domain family member 2A)
- SLC25A19 (solute carrier family 25 member 19)
- OMA1 (OMA1 zinc metallopeptidase)
- ATG9A (autophagy related 9A)
- COX6C (cytochrome c oxidase subunit 6C)
- A0A5G2QRP7
- LRRK2 (leucine rich repeat kinase 2)
- ABCB7 (ATP binding cassette subfamily B member 7)
- SFXN2 (sideroflexin 2)
- VAT1 (vesicle amine transport 1)
- ATP5MG
- SLC8B1 (solute carrier family 8 member B1)
- TOMM40
- ACADM (acyl-CoA dehydrogenase medium chain)
- ATP5MC2
- RAB11FIP5 (RAB11 family interacting protein 5)
- COA3 (cytochrome c oxidase assembly factor 3)
- PPOX (protoporphyrinogen oxidase)
- ABHD6 (abhydrolase domain containing 6, acylglycerol lipase)
- FECH (ferrochelatase)
- BAX (BCL2 associated X, apoptosis regulator)
- SLC25A33 (solute carrier family 25 member 33)
- ATP8 (ATP synthase F0 subunit 8)
- KMO (kynurenine 3-monooxygenase)
- COX8A (cytochrome c oxidase subunit 8A)
- CCDC90B (coiled-coil domain containing 90B)
- TMEM126B (transmembrane protein 126B)
- GPAM
- RNF5 (ring finger protein 5)
- NDUFA6 (NADH:ubiquinone oxidoreductase subunit A6)
- CYB5R3 (cytochrome b5 reductase 3)
- A0A287BN31
- HSD3B1 (hydroxy-delta-5-steroid dehydrogenase, 3 beta- and steroid delta-isomerase 1)
- ATP5MC3
- STX17 (syntaxin 17)
- UCP2 (uncoupling protein 2)
- BCL2L1 (BCL2 like 1)
- EXD2 (exonuclease 3'-5' domain containing 2)
- VRK2 (VRK serine/threonine kinase 2)
- TSPO (translocator protein)
- ABCD1 (ATP binding cassette subfamily D member 1)
- SLC39A9 (solute carrier family 39 member 9)
- SLC22A3 (solute carrier family 22 member 3)
- KDSR (3-ketodihydrosphingosine reductase)
- BOK (BCL2 family apoptosis regulator BOK)
- COX10 (cytochrome c oxidase assembly factor heme A:farnesyltransferase COX10)
- ABCB8 (ATP binding cassette subfamily B member 8)
- TMX1 (thioredoxin related transmembrane protein 1)
- TRAF3IP3 (TRAF3 interacting protein 3)
- CARD19 (caspase recruitment domain family member 19)
- OXA1L
- IKBKE (inhibitor of nuclear factor kappa B kinase subunit epsilon)
- SLC25A44 (solute carrier family 25 member 44)
- ATP5MK
- COX7C (cytochrome c oxidase subunit 7C)
- LIMK2 (LIM domain kinase 2)
- BCL2L2 (BCL2 like 2)
- FKBP8 (FKBP prolyl isomerase 8)
- GHITM (growth hormone inducible transmembrane protein)
- GSDMD (gasdermin D)
- ACAD9 (acyl-CoA dehydrogenase family member 9)
- RHBDD1 (rhomboid domain containing 1)
- RARS2
- CANX (calnexin)
- GPER1 (G protein-coupled estrogen receptor 1)
- ATXN3 (ataxin 3)
- GRAMD4 (GRAM domain containing 4)
- ZDHHC8 (zinc finger DHHC-type palmitoyltransferase 8)
- COX14 (cytochrome c oxidase assembly factor COX14)
- NDUFA1 (NADH:ubiquinone oxidoreductase subunit A1)
- MCUR1
- SERAC1 (serine active site containing 1)
- PET100 (PET100 cytochrome c oxidase chaperone)
- COX16 (cytochrome c oxidase assembly factor COX16)
- SLC25A27 (solute carrier family 25 member 27)
- COX3 (cytochrome c oxidase subunit III)
- NDUFS3 (NADH:ubiquinone oxidoreductase core subunit S3)
- TSPO2 (translocator protein 2)
- LYRM7 (LYR motif containing 7)
- COQ10A (coenzyme Q10A)
- COQ8A (coenzyme Q8A)
- SLC25A1 (solute carrier family 25 member 1)
- A0A287BQK5
- NDUFAF4 (NADH:ubiquinone oxidoreductase complex assembly factor 4)
- UBIAD1 (UbiA prenyltransferase domain containing 1)
- ATCAY (ATCAY kinesin light chain interacting caytaxin)
- TIMM21
- COQ10B (coenzyme Q10B)
- HIGD1A (HIG1 hypoxia inducible domain family member 1A)
- BNIP3L (BCL2 interacting protein 3 like)
- PEMT (phosphatidylethanolamine N-methyltransferase)
- NRP1 (neuropilin 1)
- SFXN4 (sideroflexin 4)
- APOO (apolipoprotein O)
- COX4I2 (cytochrome c oxidase subunit 4I2)
- PLN (phospholamban)
- ACAD11 (acyl-CoA dehydrogenase family member 11)
- APOOL (apolipoprotein O like)
- FLVCR2 (FLVCR heme transporter 2)
- NGRN (neugrin, neurite outgrowth associated)
- MAVS
- SFXN3 (sideroflexin 3)
- SLC25A20 (solute carrier family 25 member 20)
- RCC1L (RCC1 like)
- COX6A1 (cytochrome c oxidase subunit 6A1)
- HIGD1C (HIG1 hypoxia inducible domain family member 1C)
- SMPD5 (sphingomyelin phosphodiesterase 5)
- BNIP1 (BCL2 interacting protein 1)
- LOC100519871
- NDUFAB1 (NADH:ubiquinone oxidoreductase subunit AB1)
- PNPLA8 (patatin like phospholipase domain containing 8)
- ND1 (NADH dehydrogenase subunit 1)
- C19orf12
- BNIP3 (BCL2 interacting protein 3)
- COX1 (cytochrome c oxidase subunit I)
- SLC9B2 (solute carrier family 9 member B2)
- HTRA2 (HtrA serine peptidase 2)
- HIGD1B (HIG1 hypoxia inducible domain family member 1B)
- ATP5MC1
- SFXN5 (sideroflexin 5)
- COX5A (cytochrome c oxidase subunit 5A)
- ABCB10 (ATP binding cassette subfamily B member 10)
- TMX2 (thioredoxin related transmembrane protein 2)
- BECN1 (beclin 1)
- VPS13A (vacuolar protein sorting 13 homolog A)
- SLMAP (sarcolemma associated protein)
- DARS2

Genes annotated directly: is active in, IBA (7):
SLC25A28, COX2, SDHB, A0A286ZXY0, COX7A1, A0A8W4FJ75, SLC25A37

Genes annotated directly: is active in, IBA | located in, IEA (8):
A0A8W4FMP0, AIFM2, IFI6, ASPNAT, RNF144B, TMEM70, KLHL17, LOC100519283

GO term: mitochondrial membrane
Either of the lipid bilayers that surround the mitochondrion and form the mitochondrial envelope.
Identifier: GO:0031966
Parent terms: is a organelle membrane; part of mitochondrial envelope
Child terms with annotated genes: mitochondrial outer membrane (170); mitochondrial inner membrane (401)
